Relations of Homo sapiens TACR1 in curated interaction databases, through Pathway Commons

TACR1 interacts with ABCC1 (BioGRID) [PMID 33961781]; ADCK1 (BioGRID) [PMID 33961781]; ADIPOR1 (IntAct/BioGRID) [PMID 28514442, 33961781]; APOB (BioGRID) [PMID 33961781]; ARL6IP5 (IntAct/BioGRID) [PMID 28514442, 33961781]; ARVCF (IntAct/BioGRID) [PMID 28514442, 33961781]; ATP12A (IntAct/BioGRID) [PMID 28514442, 33961781]; ATP1A3 (BioGRID) [PMID 33961781]; ATP5F1A (BioGRID) [PMID 33961781]; ATP5F1B (IntAct/BioGRID) [PMID 28514442]; ATP5PB (IntAct/BioGRID) [PMID 28514442, 33961781]; ATP5PD (IntAct/BioGRID) [PMID 28514442]; B3GAT3 (BioGRID) [PMID 33961781]; CAV1 (IntAct/BioGRID) [PMID 28514442, 33961781]; CAV2 (BioGRID) [PMID 33961781]; CCDC167 (IntAct/BioGRID) [PMID 32296183]; CDS1 (BioGRID) [PMID 33961781]; CERS2 (IntAct/BioGRID) [PMID 28514442, 33961781]; ENDOD1 (BioGRID) [PMID 33961781]; FADS1 (IntAct/BioGRID) [PMID 28514442, 33961781]; GOLGA5 (IntAct/BioGRID) [PMID 28514442, 33961781]; GPR50 (IntAct/BioGRID) [PMID 28514442]; GPR89A (IntAct/BioGRID) [PMID 28514442, 33961781]; GPR89B (BioGRID) [PMID 28514442, 33961781]; GPRASP1 (HPRD) [PMID 15452121].
TACR1 interacts with GPRC5C (IntAct/BioGRID) [PMID 28514442, 33961781]; GRK5 (BioGRID/HPRD) [PMID 12067742]; HACD2 (IntAct/BioGRID) [PMID 28514442, 33961781]; KIRREL1 (IntAct/BioGRID) [PMID 28514442, 33961781]; LMBR1 (IntAct/BioGRID) [PMID 28514442]; LMBRD2 (IntAct/BioGRID) [PMID 28514442, 33961781]; LNPK (IntAct/BioGRID) [PMID 28514442]; LPCAT3 (IntAct/BioGRID) [PMID 28514442]; MAOB (BioGRID) [PMID 33961781]; MFSD5 (IntAct/BioGRID) [PMID 28514442, 33961781]; MT-ATP8 (IntAct/BioGRID) [PMID 28514442]; MT-CO1 (IntAct/BioGRID) [PMID 28514442, 33961781]; MT-ND1 (IntAct/BioGRID) [PMID 28514442]; MT-ND4 (IntAct/BioGRID) [PMID 28514442]; MT-ND5 (IntAct/BioGRID) [PMID 28514442, 33961781]; NDUFB3 (BioGRID) [PMID 33961781]; NDUFB5 (IntAct/BioGRID) [PMID 28514442, 33961781]; NDUFB8 (IntAct/BioGRID) [PMID 28514442, 33961781]; NDUFB9 (BioGRID) [PMID 33961781]; NDUFC2 (IntAct/BioGRID) [PMID 28514442]; NDUFS6 (IntAct/BioGRID) [PMID 28514442, 33961781]; PKP2 (IntAct/BioGRID) [PMID 28514442, 33961781]; PKP4 (IntAct/BioGRID) [PMID 28514442, 33961781]; PLSCR1 (BioGRID) [PMID 33961781]; PRXL2A (IntAct/BioGRID) [PMID 28514442, 33961781].
TACR1 interacts with PTDSS2 (BioGRID) [PMID 33961781]; RDH14 (IntAct/BioGRID) [PMID 28514442, 33961781]; RGPD2 (IntAct/BioGRID) [PMID 28514442, 33961781]; SIGMAR1 (BioGRID) [PMID 33961781]; SLC25A46 (IntAct/BioGRID) [PMID 28514442]; SLMAP (IntAct/BioGRID) [PMID 28514442, 33961781]; STX4 (IntAct/BioGRID) [PMID 28514442, 33961781]; SYNGR2 (IntAct/BioGRID) [PMID 28514442, 33961781]; TAC1 (BIND/BioGRID/HPRD) [PMID 8702757, 11786503, 12548712, 15911376]; TAC3 (HPRD) [PMID 12727971]; TAC4 (BioGRID/HPRD) [PMID 11786503]; TM9SF3 (BioGRID) [PMID 33961781]; TMEM126A (BioGRID) [PMID 33961781]; TMEM147 (IntAct/BioGRID) [PMID 32296183]; TMEM164 (IntAct/BioGRID) [PMID 28514442, 33961781]; TSPAN15 (IntAct/BioGRID) [PMID 28514442, 33961781]; TSPAN3 (IntAct/BioGRID) [PMID 28514442, 33961781]; VKORC1L1 (BioGRID) [PMID 33961781]; YIPF3 (IntAct/BioGRID) [PMID 28514442, 33961781].